75 genes in CML
Homo sapiens, Enrichr library Enrichr Users Contributed Lists 2020

Set type: gene lists contributed by users
Resource: https://maayanlab.cloud/Enrichr

Genes (70):
- ACTG2 (actin gamma 2, smooth muscle)
- ADCY3 (adenylate cyclase 3)
- ADRA1A (adrenoceptor alpha 1A)
- AGR2 (anterior gradient 2, protein disulphide isomerase family member)
- AKAP12 (A-kinase anchoring protein 12)
- ANGPT4 (angiopoietin 4)
- ANO7 (anoctamin 7)
- ANPEP (alanyl aminopeptidase, membrane)
- APOH (apolipoprotein H)
- BLK (BLK proto-oncogene, Src family tyrosine kinase)
- CACNA1B (calcium voltage-gated channel subunit alpha1 B)
- CATSPER4 (cation channel sperm associated 4)
- CCDC27 (coiled-coil domain containing 27)
- CDC45 (cell division cycle 45)
- CHD4 (chromodomain helicase DNA binding protein 4)
- CLASP1 (cytoplasmic linker associated protein 1)
- CNTNAP4 (contactin associated protein family member 4)
- COL3A1 (collagen type III alpha 1 chain)
- CTBP1 (C-terminal binding protein 1)
- DIP2C (DIP2 acetate--CoA ligase C (putative))
- DMXL2 (Dmx like 2)
- DNAH1 (dynein axonemal heavy chain 1)
- DNAH11 (dynein axonemal heavy chain 11)
- DRD2 (dopamine receptor D2)
- FAM110B (family with sequence similarity 110 member B)
- FANCD2 (FA complementation group D2)
- FCRL3 (Fc receptor like 3)
- FCRL5 (Fc receptor like 5)
- FGFR4 (fibroblast growth factor receptor 4)
- GMPPB (GDP-mannose pyrophosphorylase B)
- GRK5 (G protein-coupled receptor kinase 5)
- HS1BP3 (HCLS1 binding protein 3)
- IFIT2 (interferon induced protein with tetratricopeptide repeats 2)
- KIF2C (kinesin family member 2C)
- LAMA1 (laminin subunit alpha 1)
- MMP17 (matrix metallopeptidase 17)
- MTMR4 (myotubularin related protein 4)
- MUC3A (mucin 3A, cell surface associated)
- MUC3B (mucin 3B, cell surface associated)
- NFRKB (nuclear factor related to kappaB binding protein)
- NLRC3 (NLR family CARD domain containing 3)
- NLRP5 (NLR family pyrin domain containing 5)
- NOS1AP (nitric oxide synthase 1 adaptor protein)
- OR4D1 (olfactory receptor family 4 subfamily D member 1)
- OR6C1 (olfactory receptor family 6 subfamily C member 1)
- PCDH15 (protocadherin related 15)
- PCDHB3 (protocadherin beta 3)
- PCP2 (Purkinje cell protein 2)
- PDYN (prodynorphin)
- PLCE1 (phospholipase C epsilon 1)
- PRSS1 (serine protease 1)
- PRSS2 (serine protease 2)
- PRSS3 (serine protease 3)
- PRSS3P2 (PRSS3 pseudogene 2)
- PTCRA (pre T cell antigen receptor alpha)
- PVR (PVR cell adhesion molecule)
- SCD (stearoyl-CoA desaturase)
- SERPINB8 (serpin family B member 8)
- SI (sucrase-isomaltase)
- SIPA1L2 (signal induced proliferation associated 1 like 2)
- SLC36A3 (solute carrier family 36 member 3)
- SLC7A7 (solute carrier family 7 member 7)
- SLX4 (SLX4 structure-specific endonuclease subunit)
- SPATA3 (spermatogenesis associated 3)
- TBPL2 (TATA-box binding protein like 2)
- THSD1 (thrombospondin type 1 domain containing 1)
- TMX4 (thioredoxin related transmembrane protein 4)
- UTP20 (UTP20 small subunit processome component)
- XAB2 (XPA binding protein 2)
- ZNFX1 (zinc finger NFX1-type containing 1)
